Set: GOBP_ACIDIC_AMINO_ACID_TRANSPORT
Species: Mus musculus
Database: MSigDB 2026.2.Mm, GO biological process
Description: acidic amino acid transport
Exact source: GO:0015800

Members (100):
Slc25a18, Slc32a1, Psen1, Prkcd, Ttyh2, Dpysl2, Gabbr1, Slc3a1, Lrrc8d, Slc25a12, Abat, Kcnk2, Slc7a13, Gnat2, Lrrc8a, Ntrk2, Lrrc8b, Pak1, Slc38a2, Arl6ip5, Slc1a3, Avpr1b, Slc17a6, Ntsr1, Ttyh1,
Best1, Avpr1a, Slc7a14, Syt4, Ptger2, Slc25a22, Grm7, Lrrc8c, Avp, Arhgef11, Slc1a1, Ptgs2, Lrrc8e, Adora2a, Kcnj10, Il1b, Cck, Apba1, Gja1, Slc6a6, Bdnf, Npy5r, P2rx7, Nf1, Abcc8,
Snap25, Adora1, Slc17a8, Slc1a5, Ucp2, Slc12a2, Arl6ip1, Kcnj8, Slc1a6, Il1rn, Epm2a, Snca, Vps54, Rab3gap1, Trpv1, Hrh3, Grm1, Kcnk1, Slc1a7, Dtnbp1, Myo6, Per2, Slc38a6, Slc6a1, Prkg1,
Septin2, Grik1, Nr3c1, Homer2, Grm2, Ttyh3, Slc25a13, Slc6a13, Slc17a7, Cln8, Gipc1, Pianp, Grin2b, Gfap, Kmo, Slc13a3, Trh, Nherf1, Slc1a2, Tnf, Stxbp1, Slc1a4, Slc7a11, Htr6, Itgb1
